# positive regulation of cell fate commitment

Organism: Homo sapiens
Source: Harmonizome dataset GO Biological Process Annotations 2015
Set type: biological process

Any process that activates, maintains or increases the frequency or rate of cell fate commitment. Cell fate commitment is the commitment of cells to specific cell fates and their capacity to differentiate into particular kinds of cells. Positional information is established through protein signals that emanate from a localized source within a cell (the initial one-cell zygote) or within a developmental field. (Gene Ontology, GO_0010455)

Genes (13):
- DKK1 (dickkopf Wnt signaling pathway inhibitor 1)
- FGF2 (fibroblast growth factor 2)
- GFI1 (growth factor independent 1 transcriptional repressor)
- IL12B (interleukin 12B)
- IL12RB1 (interleukin 12 receptor subunit beta 1)
- IL23A (interleukin 23 subunit alpha)
- IL23R (interleukin 23 receptor)
- MESP1 (mesoderm posterior bHLH transcription factor 1)
- NKX6-2 (NK6 homeobox 2)
- PAX6 (paired box 6)
- RBPJ (recombination signal binding protein for immunoglobulin kappa J region)
- SPDEF (SAM pointed domain containing ETS transcription factor)
- WNT3A (Wnt family member 3A)

Link: http://amigo.geneontology.org/amigo/term/GO:0010455
